Organism: Canis lupus familiaris
Source: Gene Ontology annotations
Aspect: biological process
Evidence codes: IEA electronic annotation

Genes annotated directly: involved in, IEA (4):
- BLM (BLM RecQ like helicase)
- GEN1 (GEN1 Holliday junction 5' flap endonuclease)
- RMI2 (RecQ mediated genome instability 2)
- TOP3A (DNA topoisomerase III alpha)

Further genes annotated to more specific terms (2):
- MUS81 (MUS81 structure-specific endonuclease subunit)
- XRCC3 (X-ray repair cross complementing 3)

GO term: resolution of DNA recombination intermediates
The cleavage and rejoining of intermediates, such as Holliday junctions, formed during DNA recombination to produce two intact molecules in which genetic material has been exchanged.
Identifier: GO:0071139
Synonyms: resolution of recombination intermediates
Parent terms: is a DNA metabolic process; part of DNA recombination
Child terms with annotated genes: resolution of mitotic recombination intermediates (3)
